GO term: tyrosine-tRNA ligase activity
Species: Rattus norvegicus
Database: Gene Ontology annotations
Description: Catalysis of the reaction: L-tyrosine + ATP + tRNA(Tyr) = L-tyrosyl-tRNA(Tyr) + AMP + diphosphate + 2 H+.
Identifier: GO:0004831
Synonyms: tyrosyl-tRNA synthetase activity
Parent terms: is a aminoacyl-tRNA ligase activity
Aspect: molecular function
Evidence codes: IBA biological aspect of ancestor; IEA electronic annotation; ISO sequence orthology; ISS sequence or structural similarity

Genes annotated directly (2):
- Yars1 (tyrosyl-tRNA synthetase 1): enables, IEA; ISS; IBA; ISO
- Yars2 (tyrosyl-tRNA synthetase 2): enables, IEA; IBA; ISO
